RNA5-8S5 (Homo sapiens): relations recorded in curated interaction databases

RNA5-8S5 interacts with SNORD13 (IntAct) [PMID 27184079]; SNORD31 (IntAct) [PMID 27184079]; SNORD96A (IntAct) [PMID 27184079]; SRSF1 (IntAct) [PMID 19116412].
RNA5-8S5 is in a complex with RNA28S5 (IntAct) [PMID 14681455, 25901680, 26684695, 30075139, 34081545, 36517592]; RNA5S17 (IntAct) [PMID 14681455, 25901680, 26684695, 30075139, 34081545, 36517592]; RPL10 (IntAct) [PMID 14681455, 25901680, 26684695, 30075139, 34081545, 36517592]; RPL10A (IntAct) [PMID 14681455, 25901680, 26684695, 30075139, 34081545, 36517592]; RPL10L (IntAct) [PMID 14681455, 25901680, 30075139]; RPL11 (IntAct) [PMID 14681455, 25901680, 26684695, 30075139, 34081545, 36517592]; RPL12 (IntAct) [PMID 14681455, 25901680, 26684695, 30075139, 34081545, 36517592]; RPL13 (IntAct) [PMID 14681455, 25901680, 26684695, 30075139, 34081545, 36517592]; RPL13A (IntAct) [PMID 14681455, 25901680, 26684695, 30075139, 34081545, 36517592]; RPL14 (IntAct) [PMID 14681455, 25901680, 26684695, 30075139, 34081545, 36517592]; RPL15 (IntAct) [PMID 14681455, 25901680, 26684695, 30075139, 34081545, 36517592]; RPL17 (IntAct) [PMID 14681455, 25901680, 26684695, 30075139, 34081545, 36517592]; RPL18 (IntAct) [PMID 14681455, 25901680, 26684695, 30075139, 34081545, 36517592]; RPL18A (IntAct) [PMID 14681455, 25901680, 26684695, 30075139, 34081545, 36517592]; RPL19 (IntAct) [PMID 14681455, 25901680, 26684695, 30075139, 34081545, 36517592]; RPL21 (IntAct) [PMID 14681455, 25901680, 26684695, 30075139, 34081545, 36517592]; RPL23 (IntAct) [PMID 14681455, 25901680, 26684695, 30075139, 34081545, 36517592]; RPL23A (IntAct) [PMID 14681455, 25901680, 26684695, 30075139, 34081545, 36517592]; RPL24 (IntAct) [PMID 14681455, 25901680, 26684695, 30075139, 34081545, 36517592]; RPL27 (IntAct) [PMID 14681455, 25901680, 26684695, 30075139, 34081545, 36517592]; RPL27A (IntAct) [PMID 14681455, 25901680, 26684695, 30075139, 34081545, 36517592]; RPL28 (IntAct) [PMID 14681455, 25901680, 26684695, 30075139, 34081545, 36517592]; RPL29 (IntAct) [PMID 14681455, 25901680, 26684695, 30075139, 34081545, 36517592]; RPL3 (IntAct) [PMID 14681455, 25901680, 30075139]; RPL30 (IntAct) [PMID 14681455, 25901680, 26684695, 30075139, 34081545, 36517592].
RNA5-8S5 is in a complex with RPL31 (IntAct) [PMID 14681455, 25901680, 26684695, 30075139, 34081545, 36517592]; RPL32 (IntAct) [PMID 14681455, 25901680, 26684695, 30075139, 34081545, 36517592]; RPL34 (IntAct) [PMID 14681455, 25901680, 26684695, 30075139, 34081545, 36517592]; RPL35 (IntAct) [PMID 14681455, 25901680, 26684695, 30075139, 34081545, 36517592]; RPL35A (IntAct) [PMID 14681455, 25901680, 26684695, 30075139, 34081545, 36517592]; RPL36 (IntAct) [PMID 14681455, 25901680, 26684695, 30075139, 34081545, 36517592]; RPL36A (IntAct) [PMID 14681455, 25901680, 26684695, 30075139, 34081545, 36517592]; RPL37 (IntAct) [PMID 14681455, 25901680, 26684695, 30075139, 34081545, 36517592]; RPL37A (IntAct) [PMID 14681455, 25901680, 26684695, 30075139, 34081545, 36517592]; RPL38 (IntAct) [PMID 14681455, 25901680, 26684695, 30075139, 34081545, 36517592]; RPL39 (IntAct) [PMID 14681455, 25901680, 26684695, 30075139, 34081545, 36517592]; RPL39L (IntAct) [PMID 14681455, 25901680, 30075139]; RPL3L (IntAct) [PMID 14681455, 25901680, 26684695, 30075139, 34081545, 36517592]; RPL4 (IntAct) [PMID 14681455, 25901680, 26684695, 30075139, 34081545, 36517592]; RPL41 (IntAct) [PMID 14681455, 25901680, 26684695, 30075139, 34081545, 36517592]; RPL5 (IntAct) [PMID 14681455, 25901680, 26684695, 30075139, 34081545, 36517592]; RPL6 (IntAct) [PMID 14681455, 25901680, 26684695, 30075139, 34081545, 36517592]; RPL7 (IntAct) [PMID 14681455, 25901680, 26684695, 30075139, 34081545, 36517592]; RPL7A (IntAct) [PMID 14681455, 25901680, 26684695, 30075139, 34081545, 36517592]; RPL8 (IntAct) [PMID 14681455, 25901680, 26684695, 30075139, 34081545, 36517592]; RPL9 (IntAct) [PMID 14681455, 25901680, 26684695, 30075139, 34081545, 36517592]; RPL9P7 (IntAct) [PMID 14681455, 25901680, 26684695, 30075139, 34081545, 36517592]; RPL9P8 (IntAct) [PMID 14681455, 25901680, 26684695, 30075139, 34081545, 36517592]; RPLP0 (IntAct) [PMID 14681455, 25901680, 26684695, 30075139, 34081545, 36517592]; RPLP1 (IntAct) [PMID 14681455, 25901680, 26684695, 30075139, 34081545, 36517592].
RNA5-8S5 is in a complex with RPLP2 (IntAct) [PMID 14681455, 25901680, 26684695, 30075139, 34081545, 36517592]; UBA52 (IntAct) [PMID 14681455, 25901680, 26684695, 30075139, 34081545, 36517592].